ferrous iron binding
Homo sapiens, Harmonizome dataset GO Molecular Function Annotations 2023

Interacting selectively and non-covalently with ferrous iron, Fe(II). (Gene Ontology, GO_0008198)

Link: http://amigo.geneontology.org/amigo/term/GO:0008198
Set type: molecular function
Association: gene-molecular function associations from curated gene annotations
Measurement: association by literature curation

Genes (26):
- FTHL17 (ferritin heavy chain like 17)
- EGLN1 (egl-9 family hypoxia inducible factor 1)
- FECH (ferrochelatase)
- FTMT (ferritin mitochondrial)
- HEPH (hephaestin)
- HIF1AN (hypoxia inducible factor 1 subunit alpha inhibitor)
- FXN (frataxin)
- SNCA (synuclein alpha)
- EGLN2 (egl-9 family hypoxia inducible factor 2)
- FTO (FTO alpha-ketoglutarate dependent dioxygenase)
- CDO1 (cysteine dioxygenase type 1)
- ACP5 (acid phosphatase 5, tartrate resistant)
- FTL (ferritin light chain)
- F3 (coagulation factor III, tissue factor)
- EGLN3 (egl-9 family hypoxia inducible factor 3)
- ALKBH2 (alkB homolog 2, alpha-ketoglutarate dependent dioxygenase)
- ALKBH1 (alkB homolog 1, histone H2A dioxygenase)
- ISCU (iron-sulfur cluster assembly enzyme)
- DPH3 (diphthamide biosynthesis 3)
- DNAJC24 (DnaJ heat shock protein family (Hsp40) member C24)
- FTH1 (ferritin heavy chain 1)
- PHYH (phytanoyl-CoA 2-hydroxylase)
- FTH1P19 (ferritin heavy chain 1 pseudogene 19)
- ALKBH3 (alkB homolog 3, alpha-ketoglutarate dependent dioxygenase)
- HAAO (3-hydroxyanthranilate 3,4-dioxygenase)
- TET2 (tet methylcytosine dioxygenase 2)
